# MP_ABNORMAL_TUMOR_FREE_SURVIVAL_TIME

Organism: Mus musculus
Source: MSigDB 2026.2.Mm, Mammalian Phenotype Ontology

any anomaly in the span of life of an organism or population of organisms spends free from the signs, symptoms, or occurrence of neoplasms

Members (21):
Apc Atad5 Atm Becn1 Cdkn2a Cdkn2c Cul9 Kit Kras Men1 Msh6 Prdx1 Ptch1 Rb1 Rbbp8 Rbm38 Smad4 Smarcb1 Smg1 Trp53 Uimc1

Exact source: MP:0014235
